CDK12 (cyclin dependent kinase 12)
Homo sapiens, KEA3, PhosphoSitePlus 2021 library

Content: substrates from PhosphoSitePlus

Substrates (2):
PAK2 POLR2A
